Organism: Streptococcus pyogenes
Source: iModulonDB, dataset modulome
Method: independent component analysis of an RNA expression compendium
Expression variance explained: 1.88%

Member genes:
- XK27_01125 (SP5448_00745): transposase [Replication, recombination and repair]
- SP5448_00755: hypothetical protein [Function unknown]
- SP5448_00870: N-acetylglucosamine-1-phosphate uridyltransferase [Function unknown]
- SP5448_00875: NAD glycohydrolase inhibitor [Function unknown]
- slo (SP5448_00880): alveolysin [Cell wall/membrane/envelope biogenesis]
- SP5448_00885: hypothetical protein [Function unknown]
- SP5448_00890: hypothetical protein [Function unknown]
- metC (SP5448_00905): cystathionine gamma-synthase [Amino acid transport and metabolism]
- SP5448_01130: MarR family transcriptional regulator [Transcription]
- XK27_09600 (SP5448_01135): multidrug ABC transporter ATP-binding protein [Defense mechanisms]
- XK27_09605 (SP5448_01140): multidrug ABC transporter permease [Defense mechanisms]
- SP5448_01765: hypothetical protein [Function unknown]
- SP5448_02515: esterase [Lipid transport and metabolism]
- cas3 (SP5448_03130): RNA helicase [Replication, recombination and repair]
- cas5d (SP5448_03135): CRISPR-associated protein Cas5 [Function unknown]
- csd1 (SP5448_03140): CRISPR-associated protein Csd1 [Cell wall/membrane/envelope biogenesis]
- csd2 (SP5448_03145): CRISPR-associated protein [Replication, recombination and repair]
- cas4 (SP5448_03150): CRISPR-associated protein Cas4 [Replication, recombination and repair]
- cas1_1 (SP5448_03155): CRISPR-associated protein Cas1 [Replication, recombination and repair]
- cas2_1 (SP5448_03160): CRISPR-associated protein Cas2 [Replication, recombination and repair]
- asnA (SP5448_03240): asparagine synthetase AsnA [Amino acid transport and metabolism]
- kup (SP5448_03840): potassium transporter Kup [Inorganic ion transport and metabolism]
- SP5448_03880: hypothetical protein [Function unknown]
- SP5448_03885: hypothetical protein [Defense mechanisms]
- SP5448_03890: peptidase S11 [Defense mechanisms]
- SP5448_04075: protein G alpha 2M-binding protein [Function unknown]
- SP5448_04645: exotoxin [Function unknown]
- SP5448_04720: hypothetical protein [Cell motility]
- SP5448_06220: IgG-degrading enzyme/Mac-1 IdeZ [Function unknown]
- SP5448_06225: exosortase [Function unknown]
- SP5448_06230: transposase [Replication, recombination and repair]
- SP5448_06755: hypothetical protein [Transcription]
- agaS (SP5448_06830): tagatose-6-phosphate ketose isomerase [Cell wall/membrane/envelope biogenesis]
- XK27_08435 (SP5448_06835): GntR family transcriptional regulator [Transcription]
- lmrB (SP5448_07175): XRE family transcriptional regulator [Function unknown]
- SP5448_07730: hypothetical protein [Function unknown]
- SP5448_07735: exotoxin [Function unknown]
- SP5448_07740: hypothetical protein [Function unknown]
- SP5448_07745: hypothetical protein [Function unknown]
- SP5448_07755: hypothetical protein [Function unknown]
- SP5448_07760: ADP-ribosyltransferase [Signal transduction mechanisms]
- prtP_1 (SP5448_07800): peptidase S8 [Posttranslational modification, protein turnover, chaperones]
- SP5448_08580: hypothetical protein [Function unknown]
- prsA_2 (SP5448_08790): foldase [Cell wall/membrane/envelope biogenesis]
- rgg (SP5448_08815): XRE family transcriptional regulator [Transcription]
- nodC (SP5448_09365): hyaluronan synthase [Cell wall/membrane/envelope biogenesis]
- hasB (SP5448_09370): UDP-glucose 6-dehydrogenase [Cell wall/membrane/envelope biogenesis]
- galU_2 (SP5448_09375): UTP--glucose-1-phosphate uridylyltransferase [Cell wall/membrane/envelope biogenesis]

iModulon: CovR-2 iModulon
Regulator: CovR
Category: Uncharacterized
Overlap with the known regulon: precision 81%, recall 8%
